Relations of Homo sapiens RRBP1 in curated interaction databases, through Pathway Commons

RRBP1 interacts with AAGAB (IntAct) [PMID 28877994]; AAK1 (IntAct) [PMID 28877994]; AASDHPPT (IntAct) [PMID 28877994]; ABLIM1 (IntAct) [PMID 28877994]; ACAA1 (IntAct) [PMID 28877994]; ACAT1 (IntAct) [PMID 28877994]; ACLY (IntAct/BioGRID) [PMID 28877994, 35831314]; ACOT7 (BioGRID) [PMID 35008187, 35831314]; ACTC1 (IntAct) [PMID 28877994]; ACTG1 (IntAct) [PMID 28877994]; ACTL8 (IntAct) [PMID 28877994]; ACTN1 (IntAct) [PMID 28877994]; ACTN4 (IntAct) [PMID 28877994]; ACTR1A (IntAct) [PMID 28877994]; ACTR2 (IntAct) [PMID 28877994]; ACTR3 (IntAct) [PMID 28877994]; ADA (IntAct) [PMID 28877994]; ADARB1 (BioGRID) [PMID 32433965]; ADD1 (IntAct) [PMID 28877994]; ADD3 (IntAct) [PMID 28877994]; ADRM1 (IntAct) [PMID 28877994]; AGO2 (IntAct) [PMID 28877994]; AGR2 (BioGRID) [PMID 30575818]; AHCY (IntAct) [PMID 28877994]; AHNAK (IntAct/BioGRID) [PMID 28877994, 35831314].
RRBP1 interacts with AHSA1 (IntAct) [PMID 28877994]; AIMP1 (IntAct) [PMID 28877994]; AIMP2 (IntAct) [PMID 28877994]; ALDOA (IntAct) [PMID 28877994]; ALPG (IntAct) [PMID 28877994]; ALPI (IntAct) [PMID 28877994]; ANK2 (IntAct/BioGRID) [PMID 30021884]; ANPEP (BioGRID) [PMID 34709727]; ANXA2 (IntAct) [PMID 28877994]; ANXA7 (IntAct) [PMID 28877994]; AP1B1 (IntAct) [PMID 28877994]; AP1G1 (IntAct) [PMID 28877994]; AP1M1 (IntAct) [PMID 28877994]; AP1M2 (IntAct) [PMID 28877994]; AP2A1 (IntAct) [PMID 28877994]; AP2A2 (IntAct) [PMID 28877994]; AP2B1 (IntAct) [PMID 28877994]; AP2M1 (IntAct) [PMID 28877994]; APOBEC3F (IntAct) [PMID 28877994]; APOE (IntAct/BioGRID) [PMID 27684187, 28877994]; ARFGAP1 (IntAct) [PMID 28877994]; ARMC8 (BioGRID) [PMID 29911972]; ARPC1A (IntAct) [PMID 28877994]; ARPC1B (IntAct) [PMID 28877994]; ARPC2 (IntAct) [PMID 28877994].
RRBP1 interacts with ASH2L (IntAct) [PMID 28877994]; ATF7IP (BIND/IntAct/HPRD) [PMID 15231748]; ATP1A1 (IntAct) [PMID 28877994]; ATP1B3 (IntAct) [PMID 28877994]; ATP2A1 (BioGRID) [PMID 34079125]; ATP5F1A (BioGRID) [PMID 35831314]; ATP6AP1 (IntAct) [PMID 28877994]; ATP6V0A1 (IntAct) [PMID 28877994]; ATP6V0D1 (IntAct) [PMID 28877994]; ATP6V1A (IntAct) [PMID 28877994]; ATP6V1C1 (IntAct) [PMID 28877994]; ATRX (IntAct/BioGRID) [PMID 30021884]; ATXN2L (IntAct) [PMID 28877994]; AURKA (IntAct) [PMID 28877994]; AURKAIP1 (IntAct/BioGRID) [PMID 29568061]; B3GAT1 (BioGRID) [PMID 34079125]; BAG5 (IntAct) [PMID 28877994]; BASP1 (IntAct) [PMID 28877994]; BCAP31 (BioGRID) [PMID 34079125]; BCL6 (BioGRID) [PMID 35008187]; BET1 (IntAct/BioGRID) [PMID 29568061]; BIN1 (IntAct) [PMID 28877994]; BIRC3 (BioGRID) [PMID 30948266]; BIRC6 (IntAct/BioGRID) [PMID 30021884]; BMI1 (IntAct/BioGRID) [PMID 34316702].
RRBP1 interacts with BMP2K (IntAct) [PMID 28877994]; BOC (IntAct/BioGRID) [PMID 30021884]; BOD1L1 (IntAct) [PMID 28877994]; BRD4 (BioGRID) [PMID 32416067]; BRD7 (BioGRID) [PMID 30940648]; BST2 (IntAct) [PMID 28877994]; BTF3 (BioGRID) [PMID 33644029]; BUB3 (IntAct) [PMID 28877994]; BUD31 (BioGRID) [PMID 26344197]; BZW1 (IntAct) [PMID 28877994]; C10orf88 (IntAct) [PMID 28877994]; C1QBP (IntAct) [PMID 28877994]; C1orf198 (IntAct) [PMID 28877994]; C1orf35 (IntAct) [PMID 28877994]; CADM1 (IntAct) [PMID 28877994]; CALCOCO1 (IntAct) [PMID 28877994]; CALCOCO2 (IntAct/BioGRID) [PMID 28877994, 33545068]; CALD1 (IntAct) [PMID 28877994]; CALR (IntAct) [PMID 28877994]; CANX (IntAct/BioGRID) [PMID 29568061]; CAP1 (BioGRID) [PMID 35831314]; CAPRIN1 (IntAct) [PMID 28877994]; CAPZA1 (IntAct) [PMID 28877994]; CAPZA2 (IntAct) [PMID 28877994]; CAPZB (BioGRID) [PMID 35271311].
RRBP1 interacts with CASK (IntAct) [PMID 28877994]; CCAR2 (IntAct) [PMID 28877994]; CCDC47 (BioGRID) [PMID 35271311]; CCNF (BioGRID) [PMID 36114006]; CCNY (IntAct) [PMID 28877994]; CCT3 (IntAct) [PMID 28877994]; CCT5 (IntAct) [PMID 28877994]; CCT6A (IntAct) [PMID 28877994]; CCT8 (IntAct) [PMID 28877994]; CD2AP (IntAct) [PMID 28877994]; CD55 (IntAct) [PMID 28877994]; CDC42 (BioGRID) [PMID 31871319]; CDCA3 (IntAct) [PMID 28877994]; CDH1 (IntAct) [PMID 28877994]; CDK9 (BioGRID) [PMID 26209609]; CDV3 (BioGRID) [PMID 22939629]; CEBPA (IntAct) [PMID 28877994]; CEP104 (IntAct/BioGRID) [PMID 30021884]; CEP55 (IntAct/BioGRID) [PMID 30021884]; CFAP97 (IntAct/BioGRID) [PMID 30021884]; CFL1 (IntAct) [PMID 28877994]; CFTR (IntAct) [PMID 29924966, 31324722, 36012204]; CGAS (BioGRID) [PMID 30471916]; CGN (IntAct) [PMID 28877994]; CHMP2A (BioGRID) [PMID 22939629].
RRBP1 interacts with CHMP4B (IntAct) [PMID 28877994]; CHORDC1 (IntAct) [PMID 28877994]; CIAO1 (IntAct) [PMID 28877994]; CIAPIN1 (IntAct) [PMID 28877994]; CKAP4 (IntAct/BioGRID) [PMID 28877994, 34079125]; CKB (IntAct) [PMID 28877994]; CLDND1 (IntAct) [PMID 28877994]; CLEC4E (BioGRID) [PMID 34709727]; CLINT1 (IntAct) [PMID 28877994]; CLNS1A (IntAct) [PMID 28877994]; CLTA (IntAct) [PMID 28877994]; CLTB (IntAct) [PMID 28877994]; CLTC (IntAct) [PMID 28877994]; CLU (IntAct) [PMID 28877994]; CMAS (IntAct) [PMID 28877994]; CNN2 (IntAct) [PMID 28877994]; CNN3 (IntAct) [PMID 28877994]; CNP (IntAct) [PMID 28877994]; CNTN4 (IntAct) [PMID 28877994]; COBL (IntAct) [PMID 28877994]; COBLL1 (IntAct) [PMID 28877994]; COPG1 (IntAct) [PMID 28877994]; COPS3 (IntAct) [PMID 28877994]; COPS4 (IntAct) [PMID 28877994]; CORO1B (IntAct) [PMID 28877994].
RRBP1 interacts with CORO1C (IntAct) [PMID 28877994]; CPNE1 (IntAct) [PMID 28877994]; CPSF3 (IntAct) [PMID 28877994]; CPT1A (BioGRID) [PMID 31536960]; CRACD (IntAct) [PMID 28877994]; CRKL (IntAct) [PMID 28877994]; CSK (BioGRID) [PMID 36736316]; CSNK1A1 (IntAct) [PMID 28877994]; CSNK1D (IntAct) [PMID 28877994]; CSNK1G3 (IntAct) [PMID 28877994]; CSNK2A1 (IntAct) [PMID 28877994]; CTNNA1 (IntAct) [PMID 28877994]; CTNNB1 (IntAct) [PMID 28877994]; CTNND1 (IntAct) [PMID 28877994]; CTTN (IntAct) [PMID 28877994]; CUL3 (IntAct/BioGRID) [PMID 21145461]; CUL7 (BioGRID) [PMID 24711643]; CXADR (IntAct) [PMID 28877994]; CXXC1 (IntAct) [PMID 28877994]; DAB2 (IntAct) [PMID 28877994]; DBN1 (IntAct) [PMID 28877994]; DCAF7 (IntAct) [PMID 28877994]; DCC (IntAct/BioGRID) [PMID 30021884]; DCP1A (IntAct) [PMID 28877994]; DCP1B (IntAct) [PMID 28877994].
RRBP1 interacts with DCUN1D3 (IntAct) [PMID 28877994]; DDRGK1 (BioGRID) [PMID 32807901]; DDX1 (IntAct) [PMID 28877994]; DDX17 (IntAct) [PMID 28877994]; DDX20 (IntAct) [PMID 28877994]; DDX21 (IntAct) [PMID 28877994]; DDX3X (IntAct) [PMID 28877994]; DDX41 (IntAct) [PMID 28877994]; DDX42 (IntAct) [PMID 28877994]; DDX5 (IntAct) [PMID 28877994]; DDX6 (IntAct/BioGRID) [PMID 28877994, 35831314]; DENND1A (IntAct) [PMID 28877994]; DERL1 (BioGRID) [PMID 34079125]; DHCR7 (IntAct) [PMID 28877994]; DHFR2 (BioGRID) [PMID 34079125]; DHPS (IntAct) [PMID 28877994]; DHX15 (IntAct) [PMID 28877994]; DICER1 (IntAct) [PMID 28877994]; DISC1 (IntAct/BioGRID) [PMID 29961565, 31413325]; DLG1 (IntAct) [PMID 28877994]; DLST (IntAct/BioGRID) [PMID 28877994, 29128334]; DNAH5 (IntAct/BioGRID) [PMID 30021884]; DNAJA1 (IntAct) [PMID 28877994]; DNAJA2 (IntAct) [PMID 28877994]; DNAJA3 (IntAct) [PMID 28877994].
RRBP1 interacts with DNAJB1 (IntAct) [PMID 28877994]; DNAJB11 (IntAct) [PMID 28877994]; DNAJB12 (IntAct) [PMID 28877994]; DNAJB2 (IntAct) [PMID 28877994]; DNAJC1 (BioGRID) [PMID 33957083]; DNAJC14 (BioGRID) [PMID 33957083]; DNAJC16 (BioGRID) [PMID 33957083]; DNAJC2 (BioGRID) [PMID 33957083]; DNAJC25 (BioGRID) [PMID 33957083]; DNMBP (IntAct) [PMID 28877994]; DPP4 (IntAct) [PMID 28877994]; DRG1 (IntAct/BioGRID) [PMID 28877994, 35271311]; DSG2 (IntAct) [PMID 28877994]; DSP (IntAct/BioGRID) [PMID 28877994, 35831314]; DSTN (BioGRID) [PMID 17353931]; DTX3 (BioGRID) [PMID 33403043]; EDC3 (IntAct) [PMID 28877994]; EDC4 (IntAct) [PMID 28877994]; EEF1A1 (IntAct/BioGRID) [PMID 28877994, 35831314]; EEF1D (IntAct/BioGRID) [PMID 28514442, 28877994, 33029523, 33961781]; EEF1G (IntAct/BioGRID) [PMID 28877994, 35271311]; EEF2 (IntAct) [PMID 28877994]; EFTUD2 (BioGRID) [PMID 28515276]; EHD1 (IntAct) [PMID 28877994]; EIF2S1 (IntAct) [PMID 28877994].
RRBP1 interacts with EIF3A (IntAct) [PMID 28877994]; EIF3B (IntAct) [PMID 28877994]; EIF3D (IntAct) [PMID 28877994]; EIF3G (IntAct) [PMID 28877994]; EIF3H (IntAct) [PMID 28877994]; EIF3I (IntAct) [PMID 28877994]; EIF3J (IntAct) [PMID 28877994]; EIF3M (IntAct) [PMID 28877994]; EIF4A1 (IntAct) [PMID 28877994]; EIF4A3 (IntAct) [PMID 28877994]; EIF4B (IntAct/BioGRID) [PMID 28877994, 35831314]; EIF4ENIF1 (IntAct) [PMID 28877994]; ELAVL1 (IntAct) [PMID 28877994]; ELOVL5 (BioGRID) [PMID 34079125]; EMD (IntAct/BioGRID) [PMID 28877994, 34079125]; EMILIN1 (IntAct/BioGRID) [PMID 28514442, 33961781]; EML4 (IntAct) [PMID 28877994]; EMP2 (IntAct) [PMID 28877994]; EPB41L1 (IntAct) [PMID 28877994]; EPB41L2 (IntAct) [PMID 28877994]; EPB41L5 (IntAct) [PMID 28877994]; EPCAM (IntAct) [PMID 28877994]; EPN1 (IntAct) [PMID 28877994]; EPN3 (IntAct) [PMID 28877994]; EPRS1 (IntAct) [PMID 28877994].
RRBP1 interacts with EPS15 (IntAct) [PMID 28877994]; EPS15L1 (IntAct) [PMID 28877994]; EPS8L2 (IntAct) [PMID 28877994]; EPSTI1 (IntAct) [PMID 28877994]; ERAL1 (IntAct) [PMID 28877994]; ERGIC2 (BioGRID) [PMID 34079125]; ERICH5 (IntAct/BioGRID) [PMID 30021884]; ERLIN1 (IntAct) [PMID 28877994]; ERLIN2 (IntAct) [PMID 28877994]; ERP44 (IntAct) [PMID 28877994]; ESR1 (BioGRID) [PMID 33731348]; ESR2 (IntAct) [PMID 21182203]; EWSR1 (BioGRID) [PMID 24999758]; EXOSC7 (IntAct) [PMID 28877994]; EXOSC8 (IntAct) [PMID 28877994]; EZH2 (BioGRID) [PMID 36517590]; EZR (IntAct) [PMID 28877994]; FAM221A (IntAct) [PMID 28877994]; FARP1 (IntAct) [PMID 28877994]; FASN (IntAct) [PMID 28877994]; FBL (IntAct/BioGRID) [PMID 29568061, 34079125]; FBP1 (BioGRID) [PMID 32041737]; FBXO22 (IntAct) [PMID 28877994]; FCHO2 (IntAct) [PMID 28877994]; FDFT1 (IntAct) [PMID 28877994].
RRBP1 interacts with FEM1A (BioGRID) [PMID 33961781]; FGD5 (BioGRID) [PMID 33762435]; FH (IntAct) [PMID 28877994]; FKBP4 (BioGRID) [PMID 35831314]; FKBP8 (BioGRID) [PMID 32877691]; FLII (IntAct) [PMID 28877994]; FLNA (IntAct) [PMID 28877994]; FLNB (BioGRID) [PMID 35831314]; FLOT1 (IntAct) [PMID 28877994]; FLOT2 (IntAct) [PMID 28877994]; FMNL2 (IntAct) [PMID 28877994]; FMR1 (IntAct) [PMID 28877994]; FN3K (IntAct) [PMID 28877994]; FOLR1 (IntAct) [PMID 28877994]; FOXG1 (IntAct/BioGRID) [PMID 25609649]; FOXL1 (IntAct/BioGRID) [PMID 25609649]; FUS (IntAct) [PMID 28877994]; FXR1 (IntAct) [PMID 28877994]; FYCO1 (IntAct/BioGRID) [PMID 30021884]; FZR1 (BioGRID) [PMID 33306668]; G3BP1 (IntAct) [PMID 28877994]; G3BP2 (IntAct/BioGRID) [PMID 28877994, 35271311]; GAK (IntAct) [PMID 28877994]; GANAB (IntAct) [PMID 28877994]; GAPDH (IntAct) [PMID 28877994].
RRBP1 interacts with GDI2 (IntAct) [PMID 28877994]; GEMIN2 (IntAct) [PMID 28877994]; GEMIN4 (IntAct) [PMID 28877994]; GEMIN5 (IntAct/BioGRID) [PMID 28877994, 35831314]; GEMIN8 (IntAct) [PMID 28877994]; GGH (IntAct) [PMID 28877994]; GIPC1 (IntAct) [PMID 28877994]; GJA1 (IntAct) [PMID 28877994]; GJD3 (BioGRID) [PMID 34079125]; GLDC (IntAct/BioGRID) [PMID 28877994, 34244482]; GLG1 (IntAct) [PMID 28877994]; GLRX3 (IntAct) [PMID 28877994]; GNA11 (IntAct) [PMID 28877994]; GNA13 (IntAct) [PMID 28877994]; GNAI2 (IntAct) [PMID 28877994]; GNAI3 (IntAct) [PMID 28877994]; GNAQ (IntAct) [PMID 28877994]; GNAS (IntAct) [PMID 28877994]; GNB1 (IntAct) [PMID 28877994]; GNB2 (IntAct) [PMID 28877994]; GNPDA1 (IntAct) [PMID 28877994]; GPC1 (IntAct) [PMID 28877994]; GPC3 (IntAct) [PMID 28877994]; GPRC5A (IntAct) [PMID 28877994]; GPRC5C (IntAct) [PMID 28877994].
RRBP1 interacts with GRSF1 (BioGRID) [PMID 32877691]; GSK3A (BioGRID) [PMID 36779422]; GSK3B (BioGRID) [PMID 36779422]; GSN (IntAct) [PMID 28877994]; GTF2I (IntAct) [PMID 28877994]; GULP1 (IntAct) [PMID 28877994]; H1-2 (IntAct) [PMID 28877994]; H1-5 (IntAct) [PMID 28877994]; H2BC3 (BioGRID) [PMID 27248496]; H2BC9 (IntAct/BioGRID) [PMID 30021884]; H3C1 (IntAct/BioGRID) [PMID 29568061]; H3C10 (IntAct/BioGRID) [PMID 29568061]; H3C11 (IntAct/BioGRID) [PMID 29568061]; H3C12 (IntAct/BioGRID) [PMID 29568061]; H3C2 (IntAct/BioGRID) [PMID 29568061]; H3C3 (IntAct/BioGRID) [PMID 29568061]; H3C4 (IntAct/BioGRID) [PMID 29568061]; H3C6 (IntAct/BioGRID) [PMID 29568061]; H3C7 (IntAct/BioGRID) [PMID 29568061]; H3C8 (IntAct/BioGRID) [PMID 29568061]; H4C1 (BioGRID) [PMID 27248496, 30804502]; H4C11 (BioGRID) [PMID 27248496, 30804502]; H4C12 (BioGRID) [PMID 27248496, 30804502]; H4C13 (BioGRID) [PMID 27248496, 30804502]; H4C14 (BioGRID) [PMID 27248496, 30804502].
RRBP1 interacts with H4C15 (BioGRID) [PMID 27248496, 30804502]; H4C16 (BioGRID) [PMID 27248496, 30804502]; H4C2 (BioGRID) [PMID 27248496, 30804502]; H4C3 (BioGRID) [PMID 27248496, 30804502]; H4C4 (BioGRID) [PMID 27248496, 30804502]; H4C5 (BioGRID) [PMID 27248496, 30804502]; H4C6 (BioGRID) [PMID 27248496, 30804502]; H4C8 (BioGRID) [PMID 27248496, 30804502]; H4C9 (BioGRID) [PMID 27248496, 30804502]; HADHA (IntAct) [PMID 28877994]; HADHB (IntAct/BioGRID) [PMID 28877994, 31536960]; HCFC1 (IntAct/BioGRID) [PMID 28877994, 35831314]; HDLBP (IntAct/BioGRID) [PMID 28877994, 36244648]; HELZ (IntAct) [PMID 28877994]; HIP1 (IntAct) [PMID 28877994]; HLA-A (IntAct) [PMID 28877994]; HNRNPA0 (IntAct) [PMID 28877994]; HNRNPA1 (IntAct) [PMID 28877994]; HNRNPA2B1 (IntAct/BioGRID) [PMID 28877994, 35831314]; HNRNPA3 (IntAct) [PMID 28877994]; HNRNPAB (IntAct) [PMID 28877994]; HNRNPC (IntAct) [PMID 28877994]; HNRNPD (IntAct) [PMID 28877994]; HNRNPDL (IntAct/BioGRID) [PMID 28877994, 35831314]; HNRNPF (IntAct) [PMID 28877994].
RRBP1 interacts with HNRNPH1 (BioGRID) [PMID 26760575]; HNRNPH3 (IntAct) [PMID 28877994]; HNRNPK (IntAct) [PMID 28877994]; HNRNPL (IntAct/BioGRID) [PMID 28611215, 28877994]; HNRNPM (IntAct/BioGRID) [PMID 22939629, 28877994]; HSBP1 (BioGRID) [PMID 22939629]; HSD17B11 (BioGRID) [PMID 34079125]; HSD17B4 (IntAct) [PMID 28877994]; HSD3B7 (BioGRID) [PMID 34079125]; HSDL2 (IntAct) [PMID 28877994]; HSP90AA1 (IntAct) [PMID 28877994]; HSP90AB1 (IntAct/BioGRID) [PMID 28877994, 35831314]; HSP90B1 (IntAct) [PMID 28877994]; HSPA1A (IntAct) [PMID 28877994]; HSPA1B (IntAct) [PMID 28877994]; HSPA1L (BioGRID) [PMID 22939629]; HSPA2 (BioGRID) [PMID 35831314]; HSPA5 (IntAct) [PMID 28877994]; HSPA8 (IntAct/BioGRID) [PMID 28877994, 35831314]; HSPA9 (IntAct) [PMID 28877994]; HSPBP1 (IntAct) [PMID 28877994]; HSPD1 (IntAct) [PMID 28877994]; HSPH1 (IntAct) [PMID 28877994]; HYCC1 (IntAct) [PMID 28877994]; IARS1 (IntAct) [PMID 28877994].
RRBP1 interacts with IDH1 (IntAct) [PMID 28877994]; IGF2BP1 (IntAct) [PMID 28877994]; IGF2BP2 (IntAct) [PMID 28877994]; IGF2BP3 (IntAct) [PMID 28877994]; ILF2 (IntAct) [PMID 28877994]; ILF3 (BioGRID) [PMID 22939629, 35831314]; INPP5A (IntAct) [PMID 28877994]; IPO5 (BioGRID) [PMID 35831314]; IQCB1 (IntAct/BioGRID) [PMID 21565611]; IQGAP1 (IntAct) [PMID 28877994]; ITM2B (IntAct) [PMID 28877994]; ITSN1 (IntAct) [PMID 35914814]; JUN (IntAct) [PMID 25609649]; JUP (IntAct) [PMID 28877994]; KCTD3 (IntAct) [PMID 28877994]; KHDRBS1 (IntAct) [PMID 28877994]; KHSRP (IntAct) [PMID 28877994]; KIF5B (IntAct/HPRD) [PMID 15184079, 28877994]; KIN (IntAct) [PMID 28877994]; KLF5 (BioGRID) [PMID 22939629]; KLHL2 (IntAct/BioGRID) [PMID 28514442]; KPNA1 (IntAct) [PMID 28877994]; KPNA3 (IntAct) [PMID 28877994]; KPNB1 (IntAct) [PMID 28877994]; KRT80 (BioGRID) [PMID 33961781].
RRBP1 interacts with LACTB (IntAct) [PMID 28877994]; LAD1 (IntAct) [PMID 28877994]; LARP1 (IntAct) [PMID 28877994]; LASP1 (IntAct) [PMID 28877994]; LDHA (IntAct) [PMID 28877994]; LDHB (IntAct) [PMID 28877994]; LGALS8 (IntAct) [PMID 28877994]; LGR4 (BioGRID) [PMID 24639526]; LIMA1 (IntAct) [PMID 28877994]; LIMCH1 (IntAct) [PMID 28877994]; LMNA (IntAct) [PMID 28877994]; LMNB1 (IntAct) [PMID 28877994]; LMO7 (IntAct) [PMID 28877994]; LRPAP1 (IntAct) [PMID 28877994]; LRPPRC (IntAct) [PMID 28877994]; LRRC31 (BioGRID) [PMID 33005030]; LRRC59 (IntAct/BioGRID) [PMID 28877994, 32788342, 34079125]; LSM11 (IntAct) [PMID 28877994]; LSM14A (IntAct) [PMID 28877994]; LUZP1 (IntAct) [PMID 28877994]; MALSU1 (IntAct) [PMID 28877994]; MAP1LC3A (BioGRID) [PMID 22963397]; MAP3K14 (IntAct/BioGRID) [PMID 31980649]; MAP3K15 (BioGRID) [PMID 24981860]; MAP4 (IntAct) [PMID 28877994].
RRBP1 interacts with MAP7D2 (IntAct) [PMID 28877994]; MAPK1 (IntAct) [PMID 28877994]; MAPK14 (IntAct) [PMID 28877994]; MAPRE1 (BioGRID) [PMID 35271311]; MARCKS (IntAct) [PMID 28877994]; MARCKSL1 (IntAct) [PMID 28877994]; MATR3 (IntAct/BioGRID) [PMID 28877994, 29511296]; MCM3 (IntAct) [PMID 28877994]; MCM5 (IntAct) [PMID 28877994]; MDH1 (IntAct) [PMID 28877994]; MDH2 (IntAct) [PMID 28877994]; MED4 (IntAct) [PMID 28877994]; METTL2A (IntAct/BioGRID) [PMID 30021884]; MFGE8 (IntAct) [PMID 28877994]; MICALL1 (IntAct) [PMID 28877994]; MISP (IntAct) [PMID 28877994]; MKI67 (IntAct/BioGRID) [PMID 30021884]; MLH1 (IntAct) [PMID 20706999]; MNX1 (IntAct/BioGRID) [PMID 30021884]; MOCOS (IntAct) [PMID 28877994]; MORC2 (BioGRID) [PMID 26344197]; MOV10 (IntAct) [PMID 28877994]; MPRIP (IntAct) [PMID 28877994]; MRPL53 (BioGRID) [PMID 22939629]; MSI2 (IntAct) [PMID 28877994].
RRBP1 interacts with MTCH2 (BioGRID) [PMID 32877691]; MTDH (IntAct/BioGRID) [PMID 34591612]; MTHFD1 (BioGRID) [PMID 35831314]; MTUS1 (IntAct) [PMID 28877994]; MTUS2 (IntAct) [PMID 28877994]; MVP (IntAct) [PMID 28877994]; MYC (BioGRID) [PMID 29467282, 35013218]; MYH15 (IntAct/BioGRID) [PMID 30021884]; MYH9 (IntAct) [PMID 28877994]; MYL12B (IntAct) [PMID 28877994]; MYL6 (IntAct) [PMID 28877994]; MYO18A (IntAct) [PMID 28877994]; MYO1B (IntAct) [PMID 28877994]; MYO1D (IntAct) [PMID 28877994]; MYO6 (IntAct) [PMID 28877994]; MYOF (IntAct) [PMID 28877994]; NAA40 (BioGRID) [PMID 33916271]; NACA (IntAct) [PMID 28877994]; NAGK (IntAct) [PMID 28877994]; NAP1L1 (IntAct) [PMID 28877994]; NAPA (IntAct) [PMID 28877994]; NAPG (IntAct) [PMID 28877994]; NCBP1 (IntAct) [PMID 28877994]; NCL (IntAct/BioGRID) [PMID 28877994, 35831314]; NDE1 (IntAct) [PMID 28877994].
RRBP1 interacts with NDUFA7 (BioGRID) [PMID 22939629]; NDUFS2 (IntAct) [PMID 28877994]; NECAP1 (IntAct) [PMID 28877994]; NHERF2 (IntAct) [PMID 28877994]; NHLRC2 (BioGRID) [PMID 31594818]; NPM1 (IntAct/BioGRID) [PMID 28877994, 35271311]; NR2C2 (BioGRID) [PMID 30463901]; NSF (IntAct) [PMID 28877994]; NTRK1 (BioGRID) [PMID 25921289]; NUDC (IntAct) [PMID 28877994]; NUFIP2 (IntAct) [PMID 28877994]; NUMB (IntAct) [PMID 28877994]; NWD1 (IntAct) [PMID 28877994]; OAS1 (IntAct) [PMID 28877994]; OAT (IntAct) [PMID 28877994]; OCLN (IntAct) [PMID 28877994]; OCRL (IntAct) [PMID 28877994]; OGT (IntAct) [PMID 28877994]; OLA1 (IntAct) [PMID 28877994]; OSBPL8 (IntAct) [PMID 28877994]; OTULINL (BioGRID) [PMID 31056421]; P4HB (IntAct) [PMID 28877994]; PA2G4 (IntAct) [PMID 28877994]; PABPC1 (IntAct) [PMID 28877994]; PABPC4 (BioGRID) [PMID 35831314].
RRBP1 interacts with PACSIN2 (IntAct) [PMID 28877994]; PAICS (IntAct) [PMID 28877994]; PALM (IntAct) [PMID 28877994]; PALM2AKAP2 (IntAct) [PMID 28877994]; PALM3 (IntAct) [PMID 28877994]; PALS1 (IntAct) [PMID 28877994]; PATL1 (IntAct) [PMID 28877994]; PATL2 (IntAct/BioGRID) [PMID 30021884]; PAWR (IntAct) [PMID 28877994]; PBXIP1 (IntAct) [PMID 28877994]; PCBP1 (IntAct) [PMID 28877994]; PCBP2 (IntAct) [PMID 28877994]; PCLAF (BioGRID) [PMID 21628590]; PCNA (IntAct) [PMID 28877994]; PCNT (IntAct) [PMID 35914814]; PCYT1A (IntAct) [PMID 28877994]; PDHA1 (IntAct/BioGRID) [PMID 28877994, 29128334]; PDLIM1 (IntAct) [PMID 28877994]; PDLIM2 (IntAct) [PMID 28877994]; PES1 (BioGRID) [PMID 25825154]; PGAM5 (BioGRID) [PMID 31536960]; PGD (IntAct) [PMID 28877994]; PGK1 (IntAct) [PMID 28877994]; PHB1 (BioGRID) [PMID 27025967]; PHB2 (IntAct) [PMID 28877994].
RRBP1 interacts with PHGDH (IntAct) [PMID 28877994]; PHLPP1 (BioGRID) [PMID 33397691]; PICALM (IntAct) [PMID 28877994]; PIK3C2A (IntAct) [PMID 28877994]; PIK3R4 (IntAct/BioGRID) [PMID 30021884]; PIN4 (BioGRID) [PMID 22939629]; PLBD1 (IntAct) [PMID 28877994]; PLEC (IntAct/BioGRID) [PMID 30021884]; PLEKHA4 (BioGRID) [PMID 31091453]; PLEKHA7 (IntAct) [PMID 28877994]; PLEKHG3 (IntAct) [PMID 28877994]; PLIN3 (IntAct) [PMID 28877994]; PLS1 (IntAct) [PMID 28877994]; PLS3 (IntAct/BioGRID) [PMID 28877994, 35831314]; PNN (IntAct) [PMID 28877994]; POLDIP2 (IntAct) [PMID 28877994]; POMK (IntAct/BioGRID) [PMID 32707033]; PON2 (IntAct) [PMID 28877994]; POTEE (IntAct) [PMID 28877994]; PPA1 (IntAct) [PMID 28877994]; PPIF (BioGRID) [PMID 22939629]; PPL (IntAct) [PMID 28877994]; PPME1 (IntAct) [PMID 28877994]; PPP1CA (IntAct) [PMID 28877994]; PPP1CB (IntAct/BioGRID) [PMID 28877994, 35831314].
RRBP1 interacts with PPP1R12A (IntAct/BioGRID) [PMID 28877994, 35831314]; PPP1R9B (IntAct) [PMID 28877994]; PPP2CB (IntAct) [PMID 28877994]; PPP2R1A (IntAct) [PMID 28877994]; PQBP1 (BioGRID) [PMID 22939629]; PRKACA (IntAct) [PMID 28877994]; PRKAG1 (IntAct) [PMID 28877994]; PRKD2 (BIND/IntAct/BioGRID) [PMID 15231748]; PRMT1 (IntAct/BioGRID) [PMID 28877994, 34728620]; PRMT5 (IntAct) [PMID 28877994]; PROCR (IntAct) [PMID 28877994]; PRPSAP2 (IntAct) [PMID 28877994]; PRSS8 (IntAct) [PMID 28877994]; PSMA4 (BioGRID) [PMID 35831314]; PSMC5 (IntAct) [PMID 28877994]; PSMC6 (IntAct) [PMID 28877994]; PSMD11 (IntAct) [PMID 28877994]; PSMD13 (IntAct) [PMID 28877994]; PSMD6 (IntAct) [PMID 28877994]; PSMD7 (IntAct) [PMID 28877994]; PSPC1 (BioGRID) [PMID 35271311]; PTBP1 (IntAct/BioGRID) [PMID 28877994, 35831314]; PTPN1 (BioGRID) [PMID 32877691]; PTPN11 (BioGRID) [PMID 35831314]; PTPRB (IntAct/BioGRID) [PMID 30021884].
RRBP1 interacts with PTPRS (IntAct/BioGRID) [PMID 30021884]; PURA (IntAct) [PMID 28877994]; PXMP2 (BioGRID) [PMID 34079125]; PXN (BIND) [PMID 15163412]; QARS1 (IntAct) [PMID 28877994]; QPRT (IntAct) [PMID 28877994]; RAB11A (IntAct/BioGRID) [PMID 29568061]; RAB1A (BioGRID) [PMID 35831314]; RAB3B (BioGRID) [PMID 34079125]; RAB3GAP2 (IntAct/BioGRID) [PMID 30021884]; RAB5A (BioGRID) [PMID 34079125]; RAB7A (BioGRID) [PMID 34432599]; RAB8A (BioGRID) [PMID 22939629]; RAB9A (IntAct/BioGRID) [PMID 29568061, 34079125]; RAC2 (BioGRID) [PMID 31871319]; RAC3 (BioGRID) [PMID 31871319]; RACK1 (BioGRID) [PMID 35271311]; RAE1 (IntAct) [PMID 28877994]; RAF1 (BioGRID) [PMID 36244648]; RAI14 (IntAct) [PMID 28877994]; RALBP1 (IntAct) [PMID 28877994]; RALY (IntAct) [PMID 28877994]; RARA (BioGRID) [PMID 35271311]; RARS1 (IntAct) [PMID 28877994]; RB1CC1 (BioGRID) [PMID 34226595].
RRBP1 interacts with RBBP5 (IntAct) [PMID 28877994]; RBM4 (IntAct) [PMID 28877994]; RBM42 (BioGRID) [PMID 35271311]; RBM8A (BioGRID) [PMID 26344197, 35271311]; RBMS1 (BioGRID) [PMID 22939629]; RCN1 (IntAct) [PMID 28877994]; RDX (IntAct) [PMID 28877994]; RECQL4 (BioGRID) [PMID 29229926]; REEP5 (BioGRID) [PMID 34079125]; REPS1 (IntAct) [PMID 28877994]; RFC4 (IntAct) [PMID 28877994]; RHBDD1 (BioGRID) [PMID 31177093]; RHBDF2 (BioGRID) [PMID 31177093]; RHOA (BioGRID) [PMID 31871319]; RHOC (BioGRID) [PMID 31871319]; RHOD (BioGRID) [PMID 31871319]; RHOG (BioGRID) [PMID 31871319]; RIGI (BioGRID) [PMID 32513696]; RND2 (BioGRID) [PMID 31871319]; RNF113A (BioGRID) [PMID 35819319]; RNH1 (IntAct) [PMID 28877994]; RP2 (IntAct) [PMID 28877994]; RPL10A (IntAct/BioGRID) [PMID 30021884]; RPL31 (BioGRID) [PMID 34079125]; RPL38 (BioGRID) [PMID 22939629].
RRBP1 interacts with RPL4 (IntAct) [PMID 28877994]; RPL5 (IntAct/BioGRID) [PMID 28877994, 35271311]; RPL6 (IntAct) [PMID 28877994]; RPL8 (IntAct/BioGRID) [PMID 30021884]; RPLP0 (IntAct) [PMID 28877994]; RPN1 (IntAct/BioGRID) [PMID 28877994, 34079125]; RPN2 (BioGRID) [PMID 34079125]; RPRD1B (IntAct) [PMID 28877994]; RPS16 (BioGRID) [PMID 35271311]; RPS19 (BioGRID) [PMID 22939629]; RPS6 (IntAct/BioGRID) [PMID 29568061]; RPS6KL1 (IntAct/BioGRID) [PMID 32707033]; RPSA (IntAct) [PMID 28877994]; RSPRY1 (IntAct) [PMID 28877994]; RTF2 (IntAct) [PMID 28877994]; RYBP (IntAct) [PMID 34316702]; SAFB (IntAct) [PMID 28877994]; SCP2 (BioGRID) [PMID 22939629]; SDC4 (IntAct) [PMID 28877994]; SEC13 (IntAct) [PMID 28877994]; SEC23A (IntAct) [PMID 28877994]; SEC23B (IntAct) [PMID 28877994]; SEC23IP (BioGRID) [PMID 35831314]; SEC24C (IntAct) [PMID 28877994]; SEC61B (BioGRID) [PMID 34079125].
RRBP1 interacts with SEC62 (BioGRID) [PMID 34079125]; SEC63 (BioGRID) [PMID 33957083]; SEH1L (IntAct) [PMID 28877994]; SEMA7A (IntAct) [PMID 28877994]; SEPHS1 (IntAct) [PMID 28877994]; SEPTIN2 (IntAct) [PMID 28877994]; SEPTIN7 (IntAct) [PMID 28877994]; SERBP1 (BioGRID) [PMID 34079125]; SERPINB1 (IntAct) [PMID 28877994]; SERPINH1 (IntAct) [PMID 28877994]; SET (IntAct) [PMID 28877994]; SETD1A (IntAct) [PMID 28877994]; SF1 (IntAct) [PMID 28877994]; SFPQ (IntAct) [PMID 28877994]; SGF29 (IntAct) [PMID 28877994]; SGTA (IntAct) [PMID 28877994]; SH3GL1 (IntAct) [PMID 28877994]; SH3KBP1 (IntAct) [PMID 28877994]; SHKBP1 (IntAct) [PMID 28877994]; SIPA1L3 (IntAct) [PMID 28877994]; SIRT6 (BioGRID) [PMID 34244565]; SLBP (IntAct) [PMID 28877994]; SLC25A46 (BioGRID) [PMID 32877691]; SLC25A6 (IntAct/BioGRID) [PMID 30021884]; SLC2A1 (IntAct) [PMID 28877994].
RRBP1 interacts with SLC2A3 (IntAct) [PMID 28877994]; SLC3A2 (IntAct) [PMID 28877994]; SLC44A4 (IntAct/BioGRID) [PMID 30021884]; SLX4 (IntAct) [PMID 19596235]; SMAD9 (BIND/IntAct/BioGRID/HPRD) [PMID 15231748]; SMARCA4 (IntAct/BioGRID) [PMID 30021884]; SMN1 (IntAct) [PMID 28877994]; SMN2 (IntAct) [PMID 28877994]; SMNDC1 (BioGRID) [PMID 26344197]; SMPDL3B (IntAct) [PMID 28877994]; SMTN (IntAct) [PMID 28877994]; SNRNP70 (IntAct) [PMID 28877994]; SNW1 (IntAct) [PMID 28877994]; SNX9 (IntAct) [PMID 28877994]; SORBS1 (IntAct) [PMID 28877994]; SORBS2 (IntAct) [PMID 28877994]; SORBS3 (IntAct) [PMID 28877994]; SORD (IntAct) [PMID 28877994]; SPECC1 (IntAct) [PMID 28877994]; SPECC1L (IntAct) [PMID 28877994]; SPINT1 (IntAct) [PMID 28877994]; SPNS1 (BioGRID) [PMID 24981860]; SPTAN1 (IntAct) [PMID 28877994]; SPTBN1 (IntAct) [PMID 28877994]; SQSTM1 (IntAct/BioGRID) [PMID 28877994, 30581152].
RRBP1 interacts with SRC (IntAct) [PMID 28877994]; SRP19 (BioGRID) [PMID 35271311]; SRP68 (BioGRID) [PMID 35271311]; SRP72 (BioGRID) [PMID 35271311]; SRP9 (BioGRID) [PMID 35271311]; SRPRB (BioGRID) [PMID 22939629]; SRRM2 (IntAct) [PMID 28877994]; SRRT (IntAct) [PMID 28877994]; SSB (IntAct) [PMID 28877994]; SSR1 (IntAct/BioGRID) [PMID 28877994, 34079125]; ST7 (BioGRID) [PMID 29395067]; STARD10 (IntAct) [PMID 28877994]; STAU1 (BioGRID) [PMID 30948266, 36232890]; STIM1 (BioGRID) [PMID 34079125]; STOML2 (IntAct) [PMID 28877994]; STON2 (IntAct) [PMID 28877994]; STRAP (IntAct) [PMID 28877994]; STUB1 (IntAct) [PMID 28877994]; STX3 (IntAct) [PMID 28877994]; STX7 (BioGRID) [PMID 34079125]; STYX (IntAct/BioGRID) [PMID 28007894]; SUGP1 (IntAct) [PMID 28877994]; SUGT1 (IntAct) [PMID 28877994]; SYNCRIP (IntAct) [PMID 28877994]; SYNJ1 (IntAct) [PMID 28877994].
RRBP1 interacts with SYNJ2BP (BioGRID) [PMID 33961781]; SYNPO (IntAct) [PMID 28877994]; TALDO1 (IntAct) [PMID 28877994]; TARDBP (IntAct/BioGRID) [PMID 20020773, 28877994]; TBC1D2 (IntAct) [PMID 28877994]; TBC1D4 (IntAct) [PMID 28877994]; TBL1XR1 (IntAct) [PMID 28877994]; TBL2 (IntAct) [PMID 28877994]; TCEA1 (IntAct) [PMID 28877994]; TCOF1 (IntAct) [PMID 28877994]; TFG (IntAct) [PMID 28877994]; TFRC (IntAct) [PMID 28877994]; TGOLN2 (BioGRID) [PMID 35696571]; THG1L (IntAct) [PMID 28877994]; THOC6 (IntAct) [PMID 28877994]; TIMM50 (IntAct) [PMID 28877994]; TIPARP (BioGRID) [PMID 35439318]; TJP1 (IntAct) [PMID 28877994]; TJP2 (IntAct) [PMID 28877994]; TJP3 (IntAct) [PMID 28877994]; TMEM43 (IntAct) [PMID 28877994]; TMEM87B (IntAct/BioGRID) [PMID 30021884]; TMOD1 (IntAct) [PMID 28877994]; TMOD3 (IntAct) [PMID 28877994]; TMPO (IntAct/BioGRID) [PMID 26496610, 28877994, 28902428, 34079125].
RRBP1 interacts with TMPRSS11B (BioGRID) [PMID 34709727]; TMT1A (BioGRID) [PMID 34079125]; TNKS1BP1 (IntAct) [PMID 28877994]; TNRC6A (IntAct) [PMID 28877994]; TNRC6B (IntAct) [PMID 28877994]; TOM1 (IntAct) [PMID 28877994]; TOMM22 (IntAct/BioGRID) [PMID 29568061]; TOMM40 (IntAct) [PMID 28877994]; TOMM5 (BioGRID) [PMID 31536960]; TPM1 (IntAct) [PMID 28877994]; TPR (BioGRID) [PMID 35831314]; TRIM25 (BioGRID) [PMID 29117863]; TRIM28 (IntAct) [PMID 28877994]; TRIM33 (BioGRID) [PMID 36261009]; TRIM64 (BioGRID) [PMID 36229750]; TRIM67 (BioGRID) [PMID 36215168]; TRIM7 (BioGRID) [PMID 32853985]; TRIOBP (IntAct) [PMID 28877994]; TSPYL6 (IntAct/BioGRID) [PMID 28514442]; TUBA1B (IntAct) [PMID 28877994]; TUFM (IntAct) [PMID 28877994]; TWF1 (IntAct) [PMID 28877994]; TWF2 (IntAct) [PMID 28877994]; TXNRD1 (BioGRID) [PMID 35831314]; UACA (IntAct) [PMID 28877994].
RRBP1 interacts with UBB (IntAct) [PMID 28877994]; UBXN1 (IntAct) [PMID 28877994]; UFL1 (BioGRID) [PMID 32807901]; UNC45A (IntAct) [PMID 28877994]; USP14 (BioGRID) [PMID 30425250]; USP35 (BioGRID) [PMID 34618999]; USP40 (IntAct) [PMID 30021884]; USP5 (IntAct) [PMID 28877994]; USP7 (IntAct) [PMID 28877994]; VCL (IntAct) [PMID 28877994]; VCP (IntAct/BioGRID) [PMID 23443559, 28877994]; VDAC2 (BioGRID) [PMID 31536960]; VIL1 (IntAct) [PMID 28877994]; VIRMA (BioGRID) [PMID 29507755]; VPS26A (IntAct) [PMID 28877994]; VPS37B (IntAct) [PMID 28877994]; VTA1 (IntAct) [PMID 28877994]; WDR1 (IntAct) [PMID 28877994]; WDR18 (IntAct) [PMID 28877994]; WDR5 (IntAct/BioGRID) [PMID 28877994, 33022573]; WDR77 (IntAct) [PMID 28877994]; WDR82 (IntAct) [PMID 28877994]; WWP1 (BioGRID) [PMID 35264565]; WWP2 (BioGRID) [PMID 31048545]; XRCC1 (IntAct) [PMID 28877994].
RRBP1 interacts with XRCC5 (IntAct) [PMID 28877994]; XRCC6 (IntAct) [PMID 28877994]; XRN1 (IntAct) [PMID 28877994]; XRN2 (IntAct) [PMID 28877994]; YAP1 (IntAct/BioGRID) [PMID 25796446, 28877994]; YBX1 (IntAct/BioGRID) [PMID 28877994, 35831314]; YES1 (IntAct) [PMID 28877994]; YWHAE (IntAct) [PMID 28877994]; ZBED1 (IntAct) [PMID 28877994]; ZBTB18 (IntAct) [PMID 35800763]; ZCCHC3 (IntAct) [PMID 28877994]; ZNF513 (IntAct/BioGRID) [PMID 30021884]; ZNF518A (IntAct/BioGRID) [PMID 30021884]; ZNF562 (IntAct/BioGRID) [PMID 30021884]; ZNF625 (IntAct/BioGRID) [PMID 30021884]; ZNF703 (IntAct) [PMID 28877994]; ZRANB1 (BioGRID) [PMID 35944360]; ZWINT (IntAct/BioGRID) [PMID 20360068, 26186194, 28514442, 33961781].